# DK1-congenital disorder of glycosylation

Organism: Homo sapiens
Source: GenCC gene-disease validity submissions

Genes (1):
- DOLK (dolichol kinase): definitive (autosomal recessive, ClinGen) PMID:12213788 PMID:17273964; strong (autosomal recessive, Labcorp Genetics (formerly Invitae)) PMID:17273964 PMID:22242004; supportive (autosomal recessive, Orphanet) PMID:20301507; definitive (autosomal recessive, G2P) PMID:17273964 PMID:22242004; 1 more

Identifier: MONDO:0012556
